PMC6815046-13073 2019 678 MOESM3 ESM.xlsx-CIC-Unnamed 0 CIC
Homo sapiens, Enrichr library Rummagene transcription factors

Study: PMC6815046
Set type: gene sets mined from supplementary tables of open-access papers
Resource: https://rummagene.com/

Genes (45):
- RARA (retinoic acid receptor alpha)
- HCFC1 (host cell factor C1)
- CTBP1 (C-terminal binding protein 1)
- SETD1A (SET domain containing 1A, histone lysine methyltransferase)
- PRRC2A (proline rich coiled-coil 2A)
- UNKL (unk like zinc finger)
- MNT (MAX network transcriptional repressor)
- KMT2A (lysine methyltransferase 2A)
- WDR82 (WD repeat domain 82)
- SRCAP (Snf2 related CREBBP activator protein)
- SPEN (spen family transcriptional repressor)
- EP300 (EP300 lysine acetyltransferase)
- SETD1B (SET domain containing 1B, histone lysine methyltransferase)
- JAG2 (jagged canonical Notch ligand 2)
- AHDC1 (AT-hook DNA binding motif containing 1)
- CBFA2T2 (CBFA2/RUNX1 partner transcriptional co-repressor 2)
- MEN1 (menin 1)
- ELL (elongation factor for RNA polymerase II)
- PPP6R2 (protein phosphatase 6 regulatory subunit 2)
- HDAC4 (histone deacetylase 4)
- SMURF1 (SMAD specific E3 ubiquitin protein ligase 1)
- ATXN1 (ataxin 1)
- CIC (capicua transcriptional repressor)
- CBFA2T3 (CBFA2/RUNX1 partner transcriptional co-repressor 3)
- NCOR2 (nuclear receptor corepressor 2)
- KAT8 (lysine acetyltransferase 8)
- CDK9 (cyclin dependent kinase 9)
- KMT2D (lysine methyltransferase 2D)
- SRF (serum response factor)
- RBBP5 (RB binding protein 5, histone lysine methyltransferase complex subunit)
- ZSWIM8 (zinc finger SWIM-type containing 8)
- ZC3H7B (zinc finger CCCH-type containing 7B)
- MLLT1 (MLLT1 super elongation complex subunit)
- NCOR1 (nuclear receptor corepressor 1)
- MEGF8 (multiple EGF like domains 8)
- RERE (arginine-glutamic acid dipeptide repeats)
- SKI (SKI proto-oncogene)
- MAF (MAF bZIP transcription factor)
- MBD1 (methyl-CpG binding domain protein 1)
- WDR5 (WD repeat domain 5)
- MAX (MYC associated transcriptional regulator X)
- ATN1 (atrophin 1)
- WIZ (WIZ zinc finger)
- BRD4 (bromodomain containing 4)
- ANKRD11 (ankyrin repeat domain 11)
